GO term: R-SMAD binding
Species: Xenopus tropicalis
Database: Gene Ontology annotations
Description: Binding to a receptor-regulated SMAD signaling protein.
Identifier: GO:0070412
Synonyms: pathway restricted SMAD binding; pathway-restricted SMAD binding; receptor regulated SMAD binding; receptor-regulated SMAD binding
Parent terms: is a SMAD binding
Aspect: molecular function
Evidence codes: IBA biological aspect of ancestor; IEA electronic annotation

Genes annotated directly (2):
- ldlrad4 (low density lipoprotein receptor class A domain containing 4): enables, IEA; IBA
- pmepa1 (prostate transmembrane protein, androgen induced 1): enables, IEA; IBA
